# Integrin alpha11-beta1 complex

Organism: Homo sapiens
Source: Enrichr library Jensen COMPARTMENTS
Set type: proteins located in a subcellular compartment
Resource: http://compartments.jensenlab.org/

Genes (16):
EMCN, MMP13, AGPAT4, SMAD2, IGF2, AGPAT3, COL4A2, SMAD3, ETS1, ACVR1C, SMAD7, PLPP3, MAPK10, ITGA2, TGFBR1, ITGA11
